Familial Atypical Mole Melanoma Syndrome
Homo sapiens, DisGeNET, all sources

UMLS: C2314896
Class: Neoplastic Process

Score 0.3 or more (11):
CDKN2A, MC1R, CDK4, CDKN2B, MGMT, MITF, TERT, BAP1, POT1, TERF2IP, ACD

Score below 0.1, mostly text-mined (19):
- H3P10 (H3 histone pseudogene 10)
- CMM (cutaneous malignant melanoma/dysplastic nevus)
- HRAS (HRas proto-oncogene, GTPase)
- IFN1@ (interferon, type 1, cluster)
- IFNA1 (interferon alpha 1)
- IFNA2 (interferon alpha 2)
- IFNA13 (interferon alpha 13)
- IFNA17 (interferon alpha 17)
- BRCA2 (BRCA2 DNA repair associated)
- CDK2 (cyclin dependent kinase 2)
- CHRM1 (cholinergic receptor muscarinic 1)
- HPRT1 (hypoxanthine phosphoribosyltransferase 1)
- MYCL (MYCL proto-oncogene, bHLH transcription factor)
- NPPA (natriuretic peptide A)
- PTH (parathyroid hormone)
- TP53 (tumor protein p53)
- TYR (tyrosinase)
- XPA (XPA, DNA damage recognition and repair factor)
- XRS (X-ray sensitivity)
